Gene list: PMC6441920-MOL2-13-909-s006.xls-Interaction Figure 4d-Down-regulated Postiive Activation
Species: Homo sapiens
Database: Enrichr library Rummagene signatures
Study: PMC6441920
Set type: gene sets mined from supplementary tables of open-access papers
Resource: https://rummagene.com/

Labelled down (13):
CEMIP2, DGKE, EZH2, GAN, MED24, MYSM1, NEMP1, OTUD3, PTBP2, RCN2, RTN3, SLC9A8, ZNF367
